GO term: peptidyl-hypusine biosynthetic process
Species: Caenorhabditis elegans
Database: Gene Ontology annotations
Description: The modification of peptidyl-lysine to form hypusine, peptidyl-N6-(4-amino-2-hydroxybutyl)-L-lysine, an unusual amino acid synthesized post-translationally.
Identifier: GO:0008612
Synonyms: hypusine anabolism; hypusine anabolism from peptidyl-lysine; hypusine biosynthesis; hypusine biosynthetic process; hypusine biosynthetic process from peptidyl-lysine; hypusine formation
Parent terms: is a biosynthetic process; is a protein maturation
Aspect: biological process
Evidence codes: IEA electronic annotation; ISS sequence or structural similarity

Genes annotated directly (2):
- dhps-1 (Deoxyhypusine synthase): involved in, IEA
- dohh-1 (Deoxyhypusine hydroxylase): involved in, IEA; ISS
